microRNA set: Pulmonary Sarcoidosis
Species: Homo sapiens
Database: miEAA, HMDD precursor

microRNAs (10):
hsa-mir-150 hsa-let-7f-5p hsa-mir-222 hsa-mir-221 hsa-mir-192 hsa-mir-15b hsa-mir-20a hsa-mir-146a hsa-mir-128-1 hsa-mir-130a
